Organism: Macaca mulatta
Source: Gene Ontology annotations
Aspect: biological process
Evidence codes: IEA electronic annotation

Genes annotated directly (3):
- BST1 (bone marrow stromal cell antigen 1): involved in, IEA
- JAM3 (junctional adhesion molecule 3): involved in, IEA
- MPP1 (MAGUK p55 scaffold protein 1): involved in, IEA

Further genes annotated to more specific terms (23):
C1QBP C3AR1 C5AR1 C5AR2 CAMK1D CCL19 CCL21 CCR7 CD74 DAPK2 DNM1L DPP4 IL23A MCU MDK MOSPD2 NCKAP1L PERP RAC1 RAC2 SLIT2 THBS4 TNFAIP6

GO term: regulation of neutrophil chemotaxis
Any process that modulates the frequency, rate, or extent of neutrophil chemotaxis. Neutrophil chemotaxis is the directed movement of a neutrophil cell, the most numerous polymorphonuclear leukocyte found in the blood, in response to an external stimulus, usually an infection or wounding.
Identifier: GO:0090022
Parent terms: is a regulation of granulocyte chemotaxis; is a regulation of neutrophil migration
Regulates: regulates neutrophil chemotaxis
Child terms with annotated genes: positive regulation of neutrophil chemotaxis (19); negative regulation of neutrophil chemotaxis (4)
